# hypoplasia of the odontoid process

Organism: Homo sapiens
Source: Harmonizome dataset HPO Gene-Disease Associations
Set type: phenotype
Association: gene-phenotype associations by mapping disease genes to disease phenotypes
Measurement: association by data aggregation

Developmental hypoplasia of the dens of the axis. (Human Phenotype Ontology, HP_0003311)

Genes (17):
- ARSB (arylsulfatase B)
- COL2A1 (collagen type II alpha 1 chain)
- COMP (cartilage oligomeric matrix protein)
- DDR2 (discoidin domain receptor tyrosine kinase 2)
- DYM (dymeclin)
- EIF2AK3 (eukaryotic translation initiation factor 2 alpha kinase 3)
- FGD1 (FYVE, RhoGEF and PH domain containing 1)
- FLNB (filamin B)
- GALNS (galactosamine (N-acetyl)-6-sulfatase)
- GLB1 (galactosidase beta 1)
- GNPTAB (N-acetylglucosamine-1-phosphate transferase subunits alpha and beta)
- GUSB (glucuronidase beta)
- IDUA (alpha-L-iduronidase)
- NFIX (nuclear factor I X)
- RAB33B (RAB33B, member RAS oncogene family)
- TRAPPC2 (trafficking protein particle complex subunit 2)
- TRPV4 (transient receptor potential cation channel subfamily V member 4)

Link: http://compbio.charite.de/hpoweb/showterm?id=HP:0003311
